Set: PMC8722101-12958 2021 871 MOESM3 ESM.xlsx-down-SYMBOL
Species: Homo sapiens
Database: Enrichr library Rummagene signatures
Study: PMC8722101
Set type: gene sets mined from supplementary tables of open-access papers
Resource: https://rummagene.com/

Labelled down (183):
SLC46A3, ALPK3, DHX58, THSD7A, MX1, RNASE1, TMPRSS11D, TNNI1, RELN, PLS1, WFDC1, SOD3, CCDC198, AMIGO1, CADM4, RHOJ, KRT7, CDH6, FSD1, SLC2A5, RASL10A, CEACAM19, CD109, SLC15A3, SMARCE1,
FAT2, NOSTRIN, GNG10, PDE3A, DCDC2, ANO4, CYBB, SOHLH2, LAMP3, BICC1, CNTNAP3C, PTPRZ1, RUNDC3A, PARP10, SEMA3E, PLG, PIERCE1, APP, SLC2A3, CNTNAP3, PDCD2L, CPVL, PPP1R27, ANKS1B, IFIT1B,
KLK10, ADGRL4, TMEM119, MRPL1, ERN2, CNTNAP3B, SHISA3, TMEM252, PALLD, KLHL14, FAT1, ISG15, MALRD1, MSI2, FILIP1, FAM81A, FGD2, LMO4, ASAH2, GRIN3A, CCER2, CD209, CCDC169-SOHLH2, ERC2, IFITM3,
EIF2AK2, CHRNA7, HBB, TMEM150C, CDH24, BGN, CMC1, STK32B, IFIT1, UBA7, SOCS2, ATP2C2, LIPH, RBPMS, CHRFAM7A, SELL, RAB39A, GBGT1, TMPRSS3, FGFR4, OAS2, TSPAN8, IFITM1, SAMD9L, CYGB,
ADGRF3, SIGLEC5, SPEG, PXYLP1, IHH, ZNF267, RORB, SLC7A11, MYOM3, PPARGC1A, COL4A6, OAS3, PLEKHA6, BUB1B, MUC13, DOK5, ACVR1C, TRIM14, INKA1, RGS7BP, CLEC7A, MX2, SUSD2, ATP1B2, SLC14A1,
CCDC82, COL26A1, UBE2E2, AK5, SKA3, EPM2A, FGL2, SCAMP5, TRPM8, TBXAS1, CDH15, FOXC1, ACP5, ADAMTSL1, PDE1C, HBD, SLC4A10, CHL1, GNRHR, RTP4, TSPAN33, BST2, CISD1, B9D1, TCEAL5,
TMEM71, OGDHL, RBL1, SCIN, STAT1, PPIC, RGL1, RNASE6, YBEY, MYH11, ACOT7, MUC5B, PLEKHS1, HTR1D, CARD10, IFI35, NPNT, CPSF1, PCDHA9, KCTD14, SLC2A14, RFX2, PCNX2, SIGLEC14, MYO7B,
GSTO1, LY6E, MLKL, CRYL1, PPM1J, IFI44L, GNAI1, PLXNB3
